GO term: lens placode formation involved in camera-type eye formation
Species: Mus musculus
Database: Gene Ontology annotations
Description: Establishment and formation of the optic placode, paired ectodermal placodes that become invaginated to form the embryonic lens vesicles.
Identifier: GO:0046619
Synonyms: optic placode formation in camera-type eye; optic placode formation involved in camera-style eye
Parent terms: is a lens placode formation; part of embryonic camera-type eye formation
Aspect: biological process
Evidence codes: IEP expression pattern; IMP mutant phenotype

Genes annotated directly (2):
- Frs2 (fibroblast growth factor receptor substrate 2): acts upstream of or within, IMP (results in formation of eye) PMID:15569927
- Prox1 (prospero homeobox 1): involved in, IEP PMID:11850194
